Mybbp1a (MYB binding protein (P160) 1a)
Mus musculus, TFLink, small-scale evidence

Targets (1):
- Per2 (period circadian clock 2): inferred by curator [TRRUST]; PMID 19129230, 29087512
